Organism: Homo sapiens
Source: ChEA3 tissue library, innate immunity
Content: genes co-expressed with the factor in samples of this tissue

Co-expressed genes (300):
KIR3DX1, PDE6A, SACK1F, POLN, LRRC74B, CDKL5, CYB5R5, CFAP221, HSD17B2, ACSBG1, KLRD1, FAM228B, ELAPOR1, WTIP, AKR1B15, GALR1, SLCO1A2, KCNV1, MGAT4C, CCDC122, RP11-307A17.2, RP11-111M22.2, SLC35D4, C4BPB, ZC3H11D,
ADGRF1, EYS, FGF13, RP11-402K9.1, HERC2P8, HTN1, EFCAB12, CTD-2554C21.2, TOGARAM2, MCF2L2, GADL1, NOS1, MRPS17P1, ZNF829, ANKRD36BP2, C2orf81, DNAJC22, LCLAT1, XRCC2, HYKK, GNRHR2, OPRD1, CCDC169, ASPA, ATP10B,
TFAP4, CCDC125, KIF6, HERC2P5, TMEM212, AP002962.1, DLEU1, ADH4, EFCAB6, ZNF891, LRRC2, SERPINA10, CFAP92, EML6, PLPP2, SLC1A6, SLC9A4, FBXO15, C4orf36, ERVW-1, RASEF, KIAA2012, RPAP2, GYG2P1, GCNT3,
WDPCP, EPPIN, GSTO2, ZNF70, FYB2, SLC27A5, MYLK3, CFAP69, OLA1P3, MEIOC, CFAP97D1, MIXL1, MMS22L, PPP1R13L, SPINK9, ADAM32, USHBP1, ZNF774, FAM221A, ARHGAP28, NXNL2, CA5B, ZNF440, CATSPERG, ABHD1,
CDH7, SPATA6L, ZNF490, KCNE4, TSPAN10, SEC14L6, ZNF665, ZNF383, CYP3A5, MIPOL1, ZNF8, PKD1L2, RHD, CCDC158, NOPCHAP1, ABCC9, POTEC, FOXL2NB, ZNF716, TRAPPC3L, C8orf34, PLIN5, DMAC2L, RP3-449O17.1, TRIM73,
RP11-154D6.2, RP11-749H20.3, DENND2C, ZBTB8B, ZNF26, ZNF37A, ZNF850, SPIRE2, KIAA1328, COL28A1, ANKRD30B, EFCAB5, TPD52L1, EFCAB11, SULT1B1, ZNF519, EFHC1, RDH16, ADGRD2, CCT6B, FRK, ZNF121, EFCAB3, TRIM72, SHISA9,
POTEI, ASTN2, PGM5P2, LRAT, MANSC1, ASB3, SPTLC3, TPH2, CTCFL, MTRFR, RP11-124L9.2, TMEM40, FAM241A, ABO, ZNF426, YAF2, PUS7L, CFAP54, TYRO3, ZNF793, ZNF549, ZNF37BP, WFDC1, RP11-551L14.4, PCDHB1,
TMEM116, PDE11A, UNC80, GTF2IRD2, ZSCAN30, TRIML2, CA5A, GDPGP1, METTL8, ROCK1P1, FSIP2, ZNF562, ORC4, CYP1A2, PLA2G2C, SFXN2, GSG1, RPS6KA5, CHST6, NEDD4, GPLD1, ZNF585B, PROSER3, KLC3, GLIPR1L2,
PTPN3, RP11-452D2.2, FBXL18, RP11-583F2.1, AC016712.1, ZNF321P, ACSM2A, SCRG1, TIGD1, RP11-536C10.3, RP5-1000K24.2, ALG14, ADAM29, ZNF483, TCF23, GPR83, PLXDC1, GLB1L3, ZYG11A, AP4S1, MOGAT3, SLC2A11, CYP46A1, CTD-2521M24.4, XPNPEP3,
SLC25A16, ZNF471, ZNF19, GRAMD4P3, FAM153B, RP11-10O17.1, ETFBKMT, ADAMTSL3, SEPTIN14, GABPB2, C15orf40, KPNA5, PCSK7, RASSF6, HNRNPA1P54, CFAP107, STPG1, C2CD3, MORN3, IYD, MYCBPAP, ZNF506, ATP1A4, ZNF66, NPAP1,
NPFFR1, DRC8, MPV17L, FBXO48, IQANK1, LYRM7, GRM6, CTD-2026D20.3, RP5-994D16.11, ZFP42, KCNA7, RP11-526A4.1, RPS20P22, AC008072.1, FUT1, RNFT2, REXO1L1P, DCDC1, ODF2L, PROM2, MYO3B, AC004813.1, NANOG, ZC3H8, CIMIP5,
SLC19A4P, OPHN1, TMEM45A, ZBTB8A, CATSPER2, ZNF83, SCLY, AL023875.1, GPALPP1, SAG, ACSM2B, PRSS27, USP8, TCTN1, NOL9, CCDC30, CORIN, CRX, RP11-44F14.1, GREB1, XKR5, ABCA9, IRAK1BP1, TBC1D8B, NEK5

Transcription factor: ZNF493 (zinc finger protein 493)
